Organism: Saccharomyces cerevisiae S288C
Source: Gene Ontology annotations
Aspect: molecular function
Evidence codes: IBA biological aspect of ancestor

Genes annotated directly (2):
- RAD34 (Rad34p): enables, IBA
- RAD4 (Rad4p): enables, IBA

Further genes annotated to more specific terms (14):
- MLH1 (mismatch repair ATPase MLH1)
- MSH2 (mismatch repair ATPase MSH2)
- MLH3 (mismatch repair protein MLH3)
- MSH1 (mismatch repair ATPase MSH1)
- DMC1 (recombinase DMC1)
- RAD55 (putative DNA-dependent ATPase RAD55)
- MSH5 (MutS family protein MSH5)
- MSH6 (mismatch repair ATPase MSH6)
- RAD57 (putative DNA-dependent ATPase RAD57)
- MSH3 (mismatch repair protein MSH3)
- MSH4 (MutS family protein MSH4)
- MLH2 (mismatch repair protein MLH2)
- PMS1 (ATP-binding mismatch repair protein)
- RAD51 (recombinase RAD51)

GO term: DNA damage sensor activity
A molecule that recognises toxic DNA structures, for example, double-strand breaks or collapsed replication forks, and initiates a signaling response.
Identifier: GO:0140612
Synonyms: DNA damage sensing activity
Parent terms: is a molecular sensor activity
Child terms with annotated genes: ATP-dependent DNA damage sensor activity (14)
